Relations of Homo sapiens SLC50A1 in curated interaction databases, through Pathway Commons

SLC50A1 interacts with CDC25C (BioGRID) [PMID 35271311]; CREB3 (IntAct/BioGRID) [PMID 21516116]; ELAVL1 (BioGRID) [PMID 19322201]; MTERF3 (IntAct/BioGRID) [PMID 32296183]; PKM (IntAct) [PMID 24606918]; SDCBP (IntAct/BioGRID) [PMID 32296183]; SMG9 (IntAct/BioGRID) [PMID 32296183]; SRSF1 (BioGRID) [PMID 35271311]; TRPV2 (HPRD) [PMID 14991772].